# purine nucleobase binding

Organism: Gallus gallus
Source: Gene Ontology annotations
Aspect: molecular function
Evidence codes: IDA direct assay; IEA electronic annotation; TAS traceable author statement

Binding to a purine nucleobase, an organic nitrogenous base with a purine skeleton.

Genes annotated directly (2):
- HPRT1 (hypoxanthine phosphoribosyltransferase 1): enables, IDA PMID:3996588; TAS PMID:3996588
- PYGL (phosphorylase, glycogen, liver): enables, IEA

Further genes annotated to more specific terms (1):
- APRT (adenine phosphoribosyltransferase)

Identifier: GO:0002060
Synonyms: purine base binding
Parent terms: is a nucleobase binding
Child terms with annotated genes: adenine binding (1); guanine binding (1)
